Structure: nucleus reuniens
Species: Mus musculus
Database: Alliance of Genome Resources curated wild-type expression
Identifier: EMAPA:35602
Parent terms: part of midline thalamic group
Aspect: anatomical structure

Genes expressed here (15):
- Epha5 (Eph receptor A5): (TS27, knock-in reporter) PMID:19326470; (TS28, knock-in reporter) PMID:19326470
- Kirrel3 (kirre like nephrin family adhesion molecule 3): (TS28, RNA in situ) PMID:15908127
- Htr1b (5-hydroxytryptamine (serotonin) receptor 1B): (TS27, RNA in situ) PMID:16824687
- Dmrtb1 (DMRT-like family B with proline-rich C-terminal, 1): (TS26, RNA in situ) PMID:41630050; (TS28, RNA in situ) PMID:41630050
- Rgmb (repulsive guidance molecule family member B): (TS28, RNA in situ) PMID:15053976
- Lsamp (limbic system-associated membrane protein): (TS28, knock-in reporter) PMID:24633737
- Cbln2 (cerebellin 2 precursor protein): (TS28, RNA in situ) PMID:16930405
- Slc17a5 (solute carrier family 17 (anion/sugar transporter), member 5): (TS28, immunohistochemistry) PMID:16023578
- Htr1a (5-hydroxytryptamine (serotonin) receptor 1A): (TS27, RNA in situ) PMID:16824687
- Prox1 (prospero homeobox 1): (TS28, RNA in situ) PMID:17117441
- Casp3 (caspase 3): (TS26, immunohistochemistry) PMID:22048155
- Htr1d (5-hydroxytryptamine (serotonin) receptor 1D): (TS27, RNA in situ) PMID:16824687
- Calb2 (calbindin 2): (TS28, immunohistochemistry) PMID:17117441
- Rgma (repulsive guidance molecule family member A): (TS28, RNA in situ) PMID:15053976
- Spock3 (sparc/osteonectin, cwcv and kazal-like domains proteoglycan 3): (TS28, RNA in situ) PMID:25138526
